# Delayed ability to walk with support

Organism: Homo sapiens
Source: Human Phenotype Ontology gene annotations

A failure to achieve the ability to walk with support (cruise) at an appropriate developmental stage.

Genes with this phenotype in their diseases (2):
- CHASERR (CHD2 adjacent suppressive regulatory RNA): neurodevelopmental disorder with dysmorphic facies, absent speech and ambulation, and brain abnormalities (OMIM:621012, 3/3)
- ITPR1 (inositol 1,4,5-trisphosphate receptor type 1): spinocerebellar ataxia type 29 (OMIM:117360, 7/7)

Identifier: HP:0033257
Synonyms: Delayed ability to cruise
Parent terms: is a Delayed gross motor development
